lidocaine
Homo sapiens, DSigDB

Evidence: approved drug, PubChem bioassay activity

Targets (10):
- SCN8A (sodium voltage-gated channel alpha subunit 8)
- SCN10A (sodium voltage-gated channel alpha subunit 10)
- SCN2A (sodium voltage-gated channel alpha subunit 2)
- SCN4A (sodium voltage-gated channel alpha subunit 4): IC50 2.0 uM
- SCN5A (sodium voltage-gated channel alpha subunit 5)
- SCN9A (sodium voltage-gated channel alpha subunit 9): IC50 29.0 uM
- SCN1A (sodium voltage-gated channel alpha subunit 1)
- SCN7A (sodium voltage-gated channel alpha subunit 7)
- SCN11A (sodium voltage-gated channel alpha subunit 11)
- SCN3A (sodium voltage-gated channel alpha subunit 3): IC50 10.5 uM
